# mmu-miR-106b-5p (part 1 of 2)

Organism: Mus musculus
Source: DIANA-TarBase v9

Targets supported by HITS-CLIP (5888):
0610030E20Rik, 1110004F10Rik, 1110038F14Rik, 1110059G10Rik, 1600012H06Rik, 1600014C10Rik, 1700010I14Rik, 1700025G04Rik, 1700066M21Rik, 1700123O20Rik, 1810030O07Rik, 2310022A10Rik, 2310022B05Rik, 2310033P09Rik, 2310057M21Rik, 2410004B18Rik, 2510009E07Rik, 2510039O18Rik, 3110040N11Rik, 3425401B19Rik, 4833420G17Rik, 4833439L19Rik, 4921504E06Rik, 4921524J17Rik, 4930453N24Rik,
4930503L19Rik, 4930523C07Rik, 5730409E04Rik, 5730455P16Rik, 6030458C11Rik, 6430571L13Rik, 9930111J21Rik1, A130010J15Rik, A930004D18Rik, Aaas, Aacs, Aak1, Aamp, Aar2, Aars1, Aars2, Aatf, Abca1, Abca3, Abcb10, Abcb7, Abcb8, Abcc1, Abcc4, Abcc5,
Abcc8, Abcd1, Abcd2, Abcd3, Abcf1, Abcg1, Abcg3, Abhd10, Abhd13, Abhd16a, Abhd17c, Abhd18, Abhd2, Abhd5, Abhd8, Abi1, Abi2, Abl1, Abl2, Ablim1, Abr, Abracl, Abraxas1, Abraxas2, Acaa1a,
Acaa2, Acaca, Acacb, Acad11, Acad12, Acad8, Acadsb, Acadvl, Acap2, Acat1, Acat2, Acat3, Acbd3, Acbd5, Acbd7, Ace, Acer2, Acer3, Acin1, Acly, Aco2, Acot13, Acot2, Acot8, Acot9,
Acox1, Acp2, Acp6, Acsf2, Acsl1, Acsl3, Acsl4, Acss1, Acta2, Actb, Actg1, Actl6a, Actn1, Actn2, Actn4, Actr10, Actr1a, Actr2, Actr3, Actr6, Actr8, Acvr1, Acvr1b, Acvr2a, Acyp2,
Adam10, Adam17, Adam19, Adam1a, Adam22, Adam8, Adam9, Adamts15, Adamts6, Adamts9, Adamtsl3, Adar, Adarb1, Adck5, Adcy6, Adcy7, Add1, Add3, Adgre1, Adgre5, Adgrf5, Adgrg1, Adgrl1, Adh5, Adhfe1,
Adipor1, Adipor2, Adk, Adm, Adnp, Adnp2, Ado, Adora2a, Adprh, Adprm, Adrb2, Adss1, Aebp2, Afap1l1, Afdn, Aff1, Aff3, Aff4, Afg2a, Afg3l1, Afg3l2, Afp, Aftph, Agap2, Agbl5,
Agfg1, Agfg2, Agl, Ago1, Ago2, Ago3, Ago4, Agpat5, Agps, Agtpbp1, Agtrap, Ahctf1, Ahcyl1, Ahcyl2, Ahdc1, Ahnak, Ahr, Ahsa1, Ahsa2, AI597479, AI837181, AI987944, Aida, Aifm1, Aifm2,
Aig1, Ajuba, Ak1, Ak2, Ak3, Ak4, Ak6, Akap1, Akap10, Akap11, Akap12, Akap13, Akap6, Akap9, Akirin2, Akna, Akr1c18, Akt1, Akt1s1, Akt2, Akt3, Aktip, Alad, Alcam, Aldh16a1,
Aldh2, Aldh3a2, Aldh4a1, Aldh5a1, Aldh6a1, Aldoa, Aldoart2, Aldob, Aldoc, Alg10, Alg11, Alg13, Alg2, Alg3, Alg5, Alg8, Alg9, Alkbh5, Alkbh8, Alox5ap, Alox8, Alpk2, Alpk3, Als2, Alyref,
Amd1, Amer1, Amfr, Amigo2, Ammecr1, Ammecr1l, Amn1, Amot, Ampd3, Amz2, Anapc1, Anapc10, Anapc11, Anapc2, Anapc4, Anapc5, Anapc7, Angel2, Angptl2, Ank, Ank1, Ank2, Ankfy1, Ankhd1, Ankib1,
Ankra2, Ankrd10, Ankrd11, Ankrd12, Ankrd13c, Ankrd17, Ankrd23, Ankrd27, Ankrd28, Ankrd33b, Ankrd40, Ankrd44, Ankrd49, Ankrd52, Ankrd6, Ankrd9, Anks1, Anln, Ano6, Anp32a, Anp32e, Anpep, Antxr2, Anxa1, Anxa11,
Anxa2, Anxa4, Anxa5, Anxa6, Aopep, Aox1, Ap1ar, Ap1b1, Ap1g1, Ap1m1, Ap1s1, Ap1s2, Ap2a2, Ap2b1, Ap3b1, Ap3d1, Ap3m1, Ap3s2, Ap4b1, Ap4e1, Ap5b1, Ap5m1, Ap5z1, Apaf1, Apba1,
Apbb1, Apbb1ip, Apbb2, Apbb3, Apc, Apex1, Apex2, Aph1b, Aph1c, Api5, Aplf, Aplp2, Apob, Apobec3, App, Appbp2, Appl1, Appl2, Aprt, Aqp11, Aqp7, Aqr, Ar, Arap1, Arap2,
Arb2a, Arc, Arel1, Arf1, Arf2, Arf3, Arf4, Arf6, Arfgap1, Arfgef1, Arfgef2, Arglu1, Arhgap1, Arhgap10, Arhgap11a, Arhgap12, Arhgap18, Arhgap19, Arhgap20, Arhgap21, Arhgap22, Arhgap24, Arhgap25, Arhgap26, Arhgap35,
Arhgap5, Arhgap9, Arhgdib, Arhgef10, Arhgef10l, Arhgef11, Arhgef12, Arhgef17, Arhgef18, Arhgef2, Arhgef3, Arhgef5, Arhgef6, Arhgef7, Arid1a, Arid1b, Arid2, Arid3b, Arid4a, Arid4b, Arid5b, Arih1, Ark2n, Arl14ep, Arl15,
Arl2bp, Arl4a, Arl4c, Arl5a, Arl5b, Arl6ip1, Arl6ip5, Arl6ip6, Arl8b, Armc1, Armc8, Armcx1, Armh3, Arnt, Arpc4, Arpc5, Arpin, Arrb1, Arrdc3, Art1, Art3, Arv1, Asah1, Asah2, Asap1,
Asap2, Asb15, Asb2, Asb3, Asb8, Ascc3, Asf1a, Asf1b, Ash1l, Ash2l, Asph, Aspm, Aspscr1, Asrgl1, Asxl1, Asxl2, Atad1, Atad2, Atad3a, Atad5, Atat1, Ate1, Atf1, Atf2, Atf6,
Atf7, Atf7ip, Atg12, Atg13, Atg14, Atg3, Atg4b, Atg5, Atg9a, Atl2, Atl3, Atm, Atmin, Atosa, Atosb, Atp10d, Atp11a, Atp11b, Atp11c, Atp13a3, Atp1a1, Atp1a2, Atp1b1, Atp1b3, Atp2a2,
Atp2b1, Atp2b4, Atp2c1, Atp5f1a, Atp5f1b, Atp5f1d, Atp5f1e, Atp5pb, Atp5pf, Atp6ap1, Atp6ap2, Atp6v0a1, Atp6v0a2, Atp6v0d1, Atp6v1a, Atp6v1b2, Atp6v1c1, Atp6v1h, Atp7a, Atp8b2, Atp8b4, Atp9b, Atr, Atrip, Atrn,
Atrx, Atxn1, Atxn10, Atxn1l, Atxn2, Atxn2l, Atxn3, Atxn7, Atxn7l1, Atxn7l3, Atxn7l3b, AU022252, AU040320, AU041133, Auh, Aup1, Aurkb, Avl9, AW209491, Azin1, B230219D22Rik, B2m, B3gnt2, B4galnt1, B4galt1,
B4galt3, B4galt5, B4galt7, B9d2, Babam2, Bacc1, Bach1, Bach2, Bag2, Bag3, Bag6, Bahd1, Bambi, Banf1, Bard1, Batf3, Bax, Baz1a, Baz1b, Baz2a, Baz2b, Bbc3, Bbln, Bbs1, Bbs12,
Bbx, BC004004, BC005537, Bcap29, Bcap31, Bcar3, Bcat1, Bccip, Bckdha, Bckdk, Bcl11a, Bcl11b, Bcl2, Bcl2l1, Bcl2l11, Bcl2l13, Bcl2l2, Bcl3, Bcl6, Bcl9, Bclaf1, Bclaf3, Bcor, Bcorl1, Bdh1,
Bdp1, Bend4, Bend5, Best3, Bet1, Bet1l, Bhlhb9, Bhlhe40, Bhlhe41, Bicd2, Bicral, Birc3, Birc6, Blcap, Blk, Blm, Blmh, Bloc1s5, Bloc1s6, Bltp1, Bltp2, Bltp3b, Blvra, Blzf1, Bmf,
Bmp2k, Bmpr1a, Bms1, Bnip1, Bnip2, Bnip3l, Bod1l, Bora, Bpnt2, Bptf, Braf, Brap, Brca1, Brca2, Brd1, Brd10, Brd2, Brd3, Brd4, Brd7, Brd8, Bri3bp, Brip1, Brix1, Brms1l,
Brpf1, Brpf3, Brwd1, Brwd3, Bscl2, Btaf1, Btbd10, Btbd6, Btbd7, Btbd8, Btd, Btg1, Btg2, Btg3, Btla, Bub1, Bzw1, Bzw2, C1d, C1galt1, C1qa, C1qbp, C2cd3, C5ar2, C87436,
C9orf72, Ca4, Cab39, Cabin1, Cables2, Cacfd1, Cacna1a, Cacna1c, Cacna1d, Cacnb2, Cacul1, Cadm1, Calcoco1, Calcrl, Calhm2, Calm1, Calr3, Calu, Camk1d, Camk2d, Camk2g, Camk2n1, Camk4, Caml, Camsap2,
Camta1, Camta2, Cand2, Canx, Cap2, Capg, Capn15, Capn2, Capn7, Capns1, Caprin1, Capza2, Capzb, Carf, Carm1, Carmil1, Cars1, Cars2, Casc3, Casd1, Casp2, Casp3, Casp6, Casp8, Casp8ap2,
Cast, Castor2, Casz1, Cat, Cav1, Cav2, Cavin2, Cavin3, Cavin4, Cbarp, Cbfa2t2, Cbfb, Cbl, Cblb, Cbll1, Cbr1, Cbr4, Cbx2, Cbx4, Cbx5, Cbx6, Cbx8, Cc2d1b, Ccar1, Ccdc117,
Ccdc126, Ccdc141, Ccdc146, Ccdc149, Ccdc167, Ccdc174, Ccdc18, Ccdc180, Ccdc186, Ccdc47, Ccdc50, Ccdc6, Ccdc71l, Ccdc82, Ccdc86, Ccdc88a, Ccdc88c, Ccdc93, Ccdc97, Ccl7, Ccm2, Ccn1, Ccn2, Ccna2, Ccnb2,
Ccnc, Ccnd2, Ccne1, Ccne2, Ccnf, Ccng1, Ccng2, Ccnh, Ccnj, Ccnk, Ccnl1, Ccnt1, Ccnt2, Ccny, Ccp110, Ccpg1, Ccr4, Ccr5, Ccr7, Ccsap, Ccser2, Cct2, Cct3, Cct4, Cct5,
Cct6a, Cct7, Cct8, Ccz1, Cd14, Cd164, Cd180, Cd2, Cd200, Cd200r1, Cd226, Cd247, Cd274, Cd28, Cd2ap, Cd2bp2, Cd300lb, Cd302, Cd34, Cd36, Cd38, Cd3e, Cd4, Cd44, Cd47,
Cd5, Cd53, Cd6, Cd72, Cd81, Cd82, Cd83, Cd84, Cd9, Cd96, Cd99l2, Cdadc1, Cdc14a, Cdc14b, Cdc23, Cdc25a, Cdc25b, Cdc27, Cdc34b, Cdc37, Cdc37l1, Cdc40, Cdc42, Cdc42se1, Cdc42se2,
Cdc50a, Cdc7, Cdc73, Cdca4, Cdca7, Cdca7l, Cdh2, Cdh8, Cdip1, Cdipt, Cdk1, Cdk12, Cdk13, Cdk14, Cdk16, Cdk17, Cdk18, Cdk19, Cdk2, Cdk4, Cdk5r1, Cdk5rap2, Cdk6, Cdk8, Cdkal1,
Cdkl4, Cdkl5, Cdkn1a, Cdkn1b, Cdkn2c, Cdnf, Cdon, Cdr2, Cds2, Cdyl, Cebpb, Cebpd, Cebpz, Cebpzos, Celf1, Celf2, Celsr1, Cemip2, Cenpc1, Cenpf, Cenpi, Cenpk, Cenpl, Cenpq, Cenpt,
Cenpw, Cep120, Cep128, Cep135, Cep170, Cep170b, Cep192, Cep290, Cep350, Cep41, Cep43, Cep44, Cep55, Cep57, Cep68, Cep76, Cep83, Cep85, Cep85l, Cep95, Cep97, Cept1, Cerk, Cers2, Cers4,
Cers5, Cers6, Cert1, Cetn2, Cetn3, Cfap36, Cfap77, Cfap97, Cfdp1, Cfl1, Cfl2, Cflar, Cggbp1, Cgrrf1, Chac1, Chaf1a, Champ1, Chchd1, Chchd10, Chchd2, Chchd4, Chd1, Chd2, Chd4, Chd6,
Chd7, Chd8, Chd9, Chek1, Chek2, Cherp, Chic1, Chic2, Chid1, Chka, Chlsn, Chm, Chml, Chmp1a, Chmp1b, Chmp1b2, Chmp2b, Chordc1, Chpf, Chpt1, Chrm4, Chst14, Chst15, Chsy1, Chtf8,
Chtop, Chuk, Ciao1, Ciao2a, Ciart, Cic, Cip2a, Cipc, Cirbp, Cisd1, Cisd2, Cit, Cited2, Ckap2, Ckap2l, Ckap4, Ckap5, Cks1b, Clasp1, Clasp2, Clcc1, Clcf1, Clcn3, Clcn4, Clcn5,
Clcn6, Clcn7, Cldn12, Cldnd1, Clec2i, Clec4d, Clic1, Clic4, Clint1, Clip1, Clip3, Clk1, Clk2, Clk3, Clk4, Cln3, Cln8, Clock, Clp1, Clptm1, Clptm1l, Clpx, Clspn, Cltb, Cltc,
Cluh, Clybl, Cmah, Cmc2, Cmip, Cmpk1, Cmtm3, Cmtm6, Cmtr2, Cmya5, Cnbp, Cndp2, Cnep1r1, Cnih1, Cnksr1, Cnksr3, Cnn3, Cnnm3, Cnot1, Cnot2, Cnot4, Cnot6, Cnot6l, Cnot7, Cnot8,
Cnot9, Cnp, Cnppd1, Cnst, Cntnap1, Cntrl, Coa3, Coa4, Coa5, Cobll1, Cog1, Cog3, Cog4, Cog5, Cog6, Cog7, Cog8, Coil, Col1a2, Col3a1, Col4a5, Col6a1, Col6a2, Commd10, Comt,
Copa, Copb1, Cope, Cops2, Cops3, Cops4, Cops5, Cops6, Cops8, Coq10a, Coq2, Coq5, Coq6, Coq7, Coq8a, Coq9, Corin, Coro1b, Coro6, Cotl1, Cox10, Cox15, Cox17, Cox19, Cox6b2,
Cox7a2, Cp, Cpap, Cpd, Cpeb2, Cpeb3, Cpeb4, Cped1, Cplane1, Cpne1, Cpne3, Cpne6, Cpox, Cpped1, Cpsf1, Cpsf2, Cpsf3, Cpsf6, Cpsf7, Cpt1a, Cpt2, Cr1l, Crabp2, Cracr2a, Cramp1,
Crbn, Creb1, Creb3l2, Creb5, Crebbp, Crebl2, Crebrf, Crebzf, Crem, Crim1, Crip2, Cript, Crk, Crkl, Crlf3, Crls1, Crnkl1, Crot, Crtc2, Cry2, Crybg1, Crybg3, Cryzl1, Cs, Csde1,
Cse1l, Csf1, Csf2rb2, Csf3r, Csk, Csnk1d, Csnk1g1, Csnk1g3, Csnk2a1, Csnk2b, Cspg4, Csrnp1, Cst3, Cst7, Cstf2, Cstf2t, Cstf3, Ctc1, Ctcf, Ctdsp2, Ctdspl, Ctdspl2, Ctla4, Ctnna1, Ctnna3,
Ctnnb1, Ctnnbl1, Ctnnd1, Ctps1, Ctps2, Ctr9, Ctsa, Ctsb, Ctsc, Ctsd, Cttnbp2nl, Cul1, Cul2, Cul3, Cul4a, Cul4b, Cul5, Cul7, Cux1, Cwc15, Cwc22, Cwc27, Cwf19l2, Cx3cr1, Cxadr,
Cxcl16, Cxcr4, Cxxc1, Cxxc5, Cyb561a3, Cyb561d1, Cyb5b, Cybb, Cybc1, Cyc1, Cyfip1, Cyfip2, Cyld, Cyp20a1, Cyp2r1, Cyp51, Cyp8b1, Cyria, Cyrib, Cyth1, Cyth2, Cyth4, Cytip, Czib, D030056L22Rik,
D16Ertd472e, D5Ertd579e, Daam1, Dab2, Dab2ip, Dad1, Dag1, Daglb, Dalrd3, Dap3, Dapk1, Dapk2, Dapp1, Dars1, Daxx, Dazap1, Dazap2, Dbf4, Dbr1, Dbt, Dcaf1, Dcaf10, Dcaf11, Dcaf12, Dcaf13,
Dcaf17, Dcaf6, Dcaf7, Dcaf8, Dchs1, Dck, Dclk2, Dclre1b, Dclre1c, Dcp1a, Dcp1b, Dcp2, Dcph1, Dctd, Dctn1, Dctn3, Dctn4, Dctn5, Dcun1d2, Dcun1d3, Dcun1d4, Dda1, Ddb1, Ddhd1, Ddhd2,
Ddi2, Ddit4, Ddr1, Ddx1, Ddx10, Ddx17, Ddx19a, Ddx23, Ddx24, Ddx28, Ddx39a, Ddx39b, Ddx3x, Ddx3y, Ddx42, Ddx46, Ddx5, Ddx54, Ddx55, Ddx6, Decr1, Decr2, Dedd, Def6, Degs1,
Dek, Dennd10, Dennd11, Dennd1a, Dennd1b, Dennd1c, Dennd2c, Dennd2d, Dennd4a, Dennd4c, Dennd5a, Dennd6a, Depdc5, Dera, Derl1, Derl2, Derpc, Des, Desi1, Desi2, Det1, Dgat1, Dgcr2, Dgka, Dgke,
Dgkh, Dgkz, Dguok, Dhcr24, Dhrs7, Dhrs7c, Dhx15, Dhx16, Dhx29, Dhx30, Dhx32, Dhx33, Dhx34, Dhx35, Dhx36, Dhx37, Dhx40, Dhx58, Dhx8, Dhx9, Diablo, Diaph1, Diaph2, Diaph3, Dicer1,
Dip2a, Dip2b, Dip2c, Dipk1a, Dipk2a, Dlat, Dlc1, Dld, Dlg1, Dlgap4, Dlst, Dmac2l, Dmd, Dmtf1, Dnaaf9, Dnaja2, Dnaja4, Dnajb1, Dnajb11, Dnajb12, Dnajb14, Dnajb4, Dnajb5, Dnajb9, Dnajc1,
Dnajc11, Dnajc13, Dnajc14, Dnajc16, Dnajc18, Dnajc21, Dnajc24, Dnajc28, Dnajc3, Dnajc5, Dnajc7, Dnajc9, Dnase1l3, Dnm1l, Dnm2, Dnmbp, Dnmt1, Dnmt3a, Dock10, Dock11, Dock2, Dock4, Dock5, Dock8, Dock9,
Dolpp1, Dop1a, Dot1l, Dpagt1, Dpf2, Dpf3, Dph2, Dph6, Dpp3, Dpp8, Dpp9, Dpy19l3, Dpy19l4, Dpysl2, Dr1, Dram1, Dram2, Drap1, Drd1, Drg1, Drg2, Drosha, Dsc2, Dse, Dsel,
Dsn1, Dsp, Dst, Dstn, Dstyk, Dtl, Dtnbp1, Dtwd1, Dtx3l, Dusp1, Dusp11, Dusp16, Dusp2, Dusp3, Dusp4, Dusp5, Dusp6, Dusp7, Dusp8, Dut, Dvl1, Dync1h1, Dync1i2, Dync1li1, Dync1li2,
Dync2h1, Dynll2, Dynlt2b, Dynlt3, Dyrk1a, Dyrk1b, Dyrk2, Dyrk3, Dysf, E130308A19Rik, E2f1, E2f2, E2f3, E2f4, E2f5, E2f8, Eaf1, Ebag9, Ebf3, Ebna1bp2, Ebpl, Ecd, Ece1, Ech1, Ecm1,
Ecpas, Ect2, Edem1, Edem2, Edem3, Ednra, Edrf1, Eea1, Eed, Eef1akmt2, Eef1akmt4, Eef2, Eefsec, Eeig1, Efcab14, Efhd2, Efl1, Efr3a, Egln1, Egln3, Egr1, Egr2, Egr3, Ehbp1, Ehd2,
Ehhadh, Ei24, Eif1a, Eif1ax, Eif1b, Eif2a, Eif2ak1, Eif2ak2, Eif2ak3, Eif2b2, Eif2b4, Eif2s1, Eif3a, Eif3b, Eif3c, Eif3d, Eif3e, Eif3i, Eif3k, Eif3l, Eif4a2, Eif4b, Eif4e, Eif4e2, Eif4ebp1,
Eif4ebp2, Eif4g1, Eif4g2, Eif4g3, Eif4h, Eif5a, Eif5b, Eipr1, Elavl1, Elf1, Elf2, Elf4, Elk3, Elk4, Ell, Ell2, Elmo1, Elmod2, Eloa, Elovl5, Elovl6, Elp1, Elp2, Elp5, Emb,
Emc1, Emc10, Emc2, Emc3, Emc4, Emd, Emg1, Eml3, Eml4, Emsy, Enc1, Endod1, Eng, Eno3, Enoph1, Enpp4, Enpp5, Ensa, Entpd1, Entpd5, Entpd7, Entr1, Eogt, Eola1, Eomes,
Ep300, Ep400, Epas1, Epb41, Epb41l2, Epb41l4b, Epc1, Epc2, Epcip, Ephb4, Ephx2, Eprs1, Eps15, Eral1, Erap1, Erbb4, Erbin, Erc1, Ercc3, Ercc6, Ercc6l, Ercc6l2, Ercc8, Erg28, Ergic2,
Eri1, Erich1, Erlin1, Ern1, Ero1a, Ero1b, Erp29, Erp44, Errfi1, Esco2, Esd, Esf1, Ess2, Esyt1, Esyt2, Etaa1, Etf1, Etfa, Etfbkmt, Etfdh, Ethe1, Etnk1, Ets1, Ets2, Etv3,
Etv6, Evi2, Evl, Exoc1, Exoc2, Exoc4, Exoc5, Exoc6, Exoc8, Exog, Exosc10, Exosc5, Exosc7, Exosc8, Exosc9, Ext1, Extl3, Eya3, Ezh1, Ezh2, F11r, F2r, F2rl1, Faah, Faf1,
Faf2, Faim, Fam107b, Fam111a, Fam114a1, Fam114a2, Fam117b, Fam120a, Fam133b, Fam13b, Fam162a, Fam168a, Fam168b, Fam169b, Fam174b, Fam193a, Fam199x, Fam20b, Fam216a, Fam219b, Fam221a, Fam222b, Fam234b, Fam3c, Fam43a,
Fam53a, Fam53c, Fam72a, Fam76b, Fam8a1, Fam91a1, Fam98a, Fancb, Fancd2, Fancf, Fanci, Far1, Farp2, Fars2, Farsb, Fasl, Fasn, Fastk, Fastkd2, Fastkd5, Fat1, Fblim1, Fbln2, Fbn1, Fbrs,
Fbrsl1, Fbxl14, Fbxl17, Fbxl20, Fbxl3, Fbxl4, Fbxl5, Fbxl9, Fbxo10, Fbxo11, Fbxo21, Fbxo22, Fbxo25, Fbxo28, Fbxo3, Fbxo30, Fbxo33, Fbxo40, Fbxo42, Fbxo45, Fbxo48, Fbxo5, Fbxo6, Fbxo8, Fbxo9,
Fbxw11, Fbxw2, Fbxw7, Fcf1, Fcho2, Fchsd2, Fech, Fem1b, Fem1c, Fen1, Fermt3, Fgd3, Fgd4, Fgd6, Fgf1, Fgf13, Fgf2, Fgfr1op2, Fgfrl1, Fggy, Fgl2, Fh1, Fhip2a, Fhip2b, Ficd,
Fig4, Fignl1, Filip1, Filip1l, Fip1l1, Firrm, Fitm2, Fiz1, Fjx1, Fkbp15, Fkbp1a, Fkbp7, Fkbp8, Fkbp9, Fkrp, Fktn, Fli1, Flna, Flnb, Flnc, Flot2, Flvcr2, Fmn1, Fmnl1, Fmnl2,
Fmnl3, Fmo2, Fmr1, Fnbp1, Fnbp1l, Fnbp4, Fndc3a, Fndc3b, Fnip1, Fnip2, Fnta, Fntb, Focad, Folr2, Fos, Fosb, Fosl1, Fosl2, Foxj2, Foxj3, Foxk1, Foxk2, Foxn2, Foxn3, Foxo1,
Foxo3, Foxo4, Foxp1, Fpgt, Frat2, Frem2, Frg1, Frmd4b, Frmd5, Frmd8, Frrs1, Frs2, Fry, Fryl, Fsaf1, Fscn1, Fsd1l, Fstl1, Fth1, Ftsj1, Fubp1, Fubp3, Fuca1, Fundc1, Fuom,
Furin, Fus, Fut8, Fxr1, Fyb1, Fyco1, Fyn, Fyttd1, Fzd1, Fzd3, Fzd7, G2e3, G3bp2, G6pdx, Gab1, Gab2, Gabarap, Gabarapl1, Gabpa, Gabpb1, Gabpb2, Gadd45a, Gadd45b, Gak, Galc,
Galm, Galnt1, Galnt10, Galnt12, Galnt2, Galnt3, Gan, Ganab, Ganc, Gapvd1, Garem1, Garin3, Garre1, Gars1, Gart, Gas2l3, Gask1a, Gata3, Gata6, Gatad2a, Gatad2b, Gatb, Gatd1, Gatm, Gbe1,
Gbf1, Gbp2, Gbp2b, Gbp5, Gbp7, Gbp8, Gca, Gcc2, Gcfc2, Gclc, Gcnt1, Gdf11, Gdi1, Gdi2, Gemin4, Gemin7, Gen1, Get4, Gfi1, Gfm2, Gfod1, Gfpt1, Ggct, Ggnbp2, Ghitm,
Ghr, Gid4, Gid8, Gigyf1, Gigyf2, Gimap1, Gimap4, Gimap5, Gimap6, Gimap7, Ginm1, Gipr, Git1, Git2, Gja1, Gk, Gk5, Gla, Glcci1, Glce, Gle1, Glg1, Glipr1, Glmn, Glod4,
Glrx, Glrx5, Gls, Gls2, Glud1, Glul, Glyr1, Gm12185, Gm20517, Gm20604, Gm20695, Gm20716, Gm21981, Gm28035, Gm28305, Gm28635, Gm29427, Gm37240, Gm38431, Gm42715, Gm42878, Gm45713, Gm45799, Gm45837, Gm49027,
Gm49320, Gm49339, Gm49356, Gm49510, Gm50253, Gm50387, Gm52968, Gm57857, Gm64043, Gm8369, Gmcl1, Gmeb2, Gmfb, Gmnn, Gmpr, Gmpr2, Gmps, Gna12, Gna13, Gnai2, Gnai3, Gnaq, Gnas, Gnb1, Gnb4,
Gnb5, Gng12, Gnl1, Gnl3l, Gnpat, Gnpda1, Gnpda2, Gnpnat1, Gnptab, Gnptg, Gns, Golga1, Golga2, Golga4, Golgb1, Golm1, Golm2, Golph3, Golph3l, Golt1b, Gon4l, Gopc, Gorasp2, Gosr1, Gosr2,
Gpalpp1, Gpam, Gpat4, Gpatch11, Gpatch2, Gpatch2l, Gpatch8, Gpbp1, Gpcpd1, Gpd2, Gpi1, Gpkow, Gpm6b, Gpn3, Gpnmb, Gpr107, Gpr108, Gpr132, Gpr137b, Gpr146, Gpr157, Gpr160, Gpr171, Gpr174, Gpr180,
Gpr34, Gpr68, Gprin3, Gpsm2, Gramd1a, Gramd1c, Gramd2b, Gramd4, Grap2, Grb14, Grb2, Greb1l, Grhpr, Grk2, Grk6, Grpel1, Grsf1, Grtp1, Gse1, Gsk3a, Gsk3b, Gskip, Gsn, Gspt1, Gsr,
Gss, Gstcd, Gstm3, Gstm5, Gstm7, Gsto1, Gstp1, Gstt2, Gtf2a1, Gtf2b, Gtf2e1, Gtf2e2, Gtf2h1, Gtf2h2, Gtf2h5, Gtf2i, Gtf3a, Gtf3c3, Gtf3c4, Gtf3c6, Gtpbp2, Gucd1, Gucy1b1, Guf1, Gusb,
Gxylt1, Gyg1, Gys1, Gzf1, Gzma, Gzmb, H2-Ob, H2-T24, H3c11, H3c6, H3c8, H3f3b, H4c8, H6pd, Hacd3, Hadh, Hadha, Hadhb, Hand2, Hapstr1, Hat1, Haus1, Haus3, Haus6, Haus8,
Hba-a1, Hbegf, Hccs, Hcfc1, Hcfc2, Hcn2, Hdac2, Hdac3, Hdac4, Hdac7, Hdgfl3, Hdhd2, Hdhd5, Hdlbp, Heatr3, Heatr5a, Heatr5b, Heatr6, Heca, Hectd1, Hectd2, Hectd3, Hectd4, Heg1, Helb,
Hells, Helz, Helz2, Hemk1, Hemk2, Herc1, Herc2, Herc4, Herpud1, Herpud2, Hexa, Hexd, Hfe, Hgs, Hibadh, Hibch, Hic2, Hid1, Hif1a, Hif3a, Hinfp, Hint1, Hint2, Hint3, Hip1,
Hip1r, Hipk1, Hipk2, Hipk3, Hira, Hivep1, Hivep2, Hivep3, Hjurp, Hjv, Hk1, Hk2, Hltf, Hmbox1, Hmg20a, Hmg20b, Hmga2, Hmgb1, Hmgb2, Hmgcl, Hmgcr, Hmgcs1, Hmgn1, Hmgxb4, Hmmr,
Hmox1, Hmox2, Hnrnpa0, Hnrnpa2b1, Hnrnpab, Hnrnpc, Hnrnpdl, Hnrnph1, Hnrnph2, Hnrnph3, Hnrnpk, Hnrnpl, Hnrnpll, Hnrnpm, Hnrnpr, Hnrnpu, Hnrnpul1, Hnrnpul2, Homer1, Hook1, Hook3, Hp1bp3, Hpgd, Hprt1, Hps1,
Hps3, Hps5, Hpse, Hr, Hs2st1, Hs3st3b1, Hsbp1, Hsd17b10, Hsd17b11, Hsd17b12, Hsd17b4, Hsd17b7, Hsdl1, Hsdl2, Hsf2, Hsp90ab1, Hsp90b1, Hspa14, Hspa2, Hspa4, Hspa4l, Hspa5, Hspa9, Hspb7, Hspg2,
Hsph1, Htatsf1, Htra1, Htt, Hus1, Huwe1, Hvcn1, Hycc1, Hycc2, Iah1, Iars1, Iars2, Iba57, Ice1, Icmt, Icos, Id3, Ide, Idh1, Idh3a, Idh3g, Ids, Idua, Ier2, Ier3,
Ier5, Iffo2, Ifih1, Ifit1bl1, Ifnar1, Ifnar2, Ifngr1, Ifngr2, Ifrd1, Ifrd2, Ift122, Ift140, Ift20, Ift57, Ift70b, Ift81, Igbp1, Igf1, Igf1r, Igf2bp3, Igf2r, Igsf23, Igsf8, Igsf9b, Igtp,
Ik, Ikbke, Ikzf1, Ikzf2, Ikzf3, Ikzf4, Il10, Il10rb, Il12rb2, Il13, Il13ra1, Il15, Il17ra, Il17re, Il1r1, Il21, Il2ra, Il2rb, Il2rg, Il4ra, Il6ra, Il6st, Il7r, Ildr1, Ilf2,
Ilf3, Ilrun, Immt, Impa2, Impact, Inafm2, Ing1, Ing2, Ing4, Ing5, Inip, Ino80c, Ino80d, Inpp4a, Inpp4b, Inpp5a, Inpp5d, Inpp5k, Inppl1, Insig1, Insr, Ints10, Ints12, Ints13, Ints2,
Ints4, Ints5, Ints6, Ints6l, Ints7, Ints8, Ip6k1, Ipcef1, Ipmk, Ipo11, Ipo4, Ipo5, Ipo7, Ipo8, Ipo9, Ipp, Ippk, Iqcb1, Iqgap1, Iqgap2, Iqschfp, Iqsec1, Irag1, Irag2, Irak3,
Irak4, Ireb2, Irf2, Irf2bp2, Irf4, Irf5, Irf9, Irgm1, Irgm2, Irgq, Irs1, Irs2, Isg20l2, Isoc1, Ist1, Isyna1, Itch, Itfg1, Itga4, Itga5, Itga6, Itga7, Itgae, Itgal, Itgav,
Itgb1, Itgb1bp1, Itgb2, Itgb3, Itgb8, Itih1, Itk, Itm2a, Itm2b, Itpk1, Itpr1, Itpr2, Itpr3, Itprid2, Itpripl2, Itsn1, Itsn2, Ivns1abp, Iws1, Jade1, Jade2, Jagn1, Jak1, Jak2, Jak3,
Jarid2, Jazf1, Jcad, Jmjd1c, Jmy, Jpt1, Jrkl, Jun, Junb, Jund, Jup, Kank2, Kank3, Kansl1, Kansl1l, Kantr, Kars1, Kat2a, Kat2b, Kat6b, Kat7, Kat8, Katnal1, Kbtbd11, Kbtbd2,
Kbtbd6, Kbtbd7, Kbtbd8, Kcmf1, Kcnb1, Kcng2, Kcnj12, Kcnj2, Kcnk3, Kcnk6, Kcnn4, Kcnq1, Kctd1, Kctd10, Kctd12, Kctd12b, Kctd18, Kctd3, Kctd5, Kctd9, Kdelr1, Kdelr2, Kdm1a, Kdm1b, Kdm2a,
Kdm2b, Kdm3a, Kdm3b, Kdm4b, Kdm4c, Kdm5a, Kdm5b, Kdm5c, Kdm5d, Kdm6a, Kdm6b, Kdm7a, Kdr, Kdsr, Keap1, Khdc4, Khnyn, Khsrp, Kidins220, Kif11, Kif13a, Kif13b, Kif14, Kif15, Kif16b,
Kif18a, Kif1b, Kif1c, Kif20a, Kif22, Kif23, Kif2a, Kif3b, Kif4, Kif5b, Kifbp, Kitl, Klc1, Klf10, Klf11, Klf13, Klf2, Klf3, Klf4, Klf6, Klf7, Klf9, Klhdc10, Klhdc3, Klhl12,
Klhl15, Klhl18, Klhl2, Klhl20, Klhl21, Klhl24, Klhl28, Klhl3, Klhl30, Klhl40, Klhl42, Klhl7, Klhl8, Klhl9, Klk10, Kmt2a, Kmt2b, Kmt2c, Kmt2d, Kmt2e, Kmt5a, Kmt5b, Knl1, Knop1, Knstrn,
Kntc1, Kpna1, Kpna2, Kpna3, Kpna4, Krabd3, Kras, Kremen1, Krit1, Kti12, Ktn1, Kyat1, L2hgdh, L3mbtl3, Lactb2, Lag3, Lage3, Lair1, Lama2, Lama5, Lamb2, Lamc1, Lamp1, Lamp2, Lamtor1,
Lamtor4, Lancl1, Lancl2, Lancl3, Lap3, Laptm4a, Laptm5, Larp1, Larp1b, Larp4, Larp4b, Lars1, Lars2, Las1l, Lats1, Lats2, Lax1, Lbh, Lbr, Lca5, Lck, Lclat1, Lcmt2, Lcor, Lcorl,
Lcp1, Lcp2, Ldah, Ldb1, Ldb3, Ldha, Ldhb, Ldlr, Ldlrad3, Ldlrap1, Lef1, Lefty1, Lekr1, Lemd1, Lemd3, Leprot, Leprotl1, Letm1, Letmd1, Lfng, Lgals3, Lgals7, Lgals9, Lgalsl, Lgmn,
Lhfpl2, Lif, Lig3, Lima1, Limch1, Limd2, Limk1, Limk2, Lims1, Lin52, Lin54, Lin7c, Lins1, Liph, Litaf, Lman1, Lman2, Lmbr1l, Lmbrd1, Lmbrd2, Lmna, Lmo7, Lmod2, Lmtk2, Lnpep,
Lnpk, Lnx2, Lonp1, Lonp2, Lonrf1, Lonrf3, Lpar6, Lpcat1, Lpcat3, Lpgat1, Lpin1, Lpin2, Lpl, Lpp, Lpxn, Lratd2, Lrba, Lrch1, Lrch3, Lrch4, Lrig1, Lrig2, Lrp1, Lrp10, Lrp5,
Lrp6, Lrp8, Lrpprc, Lrrc1, Lrrc14, Lrrc14b, Lrrc32, Lrrc40, Lrrc41, Lrrc42, Lrrc47, Lrrc58, Lrrc59, Lrrc8a, Lrrc8b, Lrrc8c, Lrrc8d, Lrrcc1, Lrrfip1, Lrrfip2, Lrrk2, Lsg1, Lsm11, Lsm14a, Lsm14b,
Lsm3, Lsm4, Lsm8, Lsp1, Lss, Lta4h, Ltap1, Ltb, Ltn1, Luc7l, Luc7l2, Luc7l3, Luzp1, Lxn, Ly6a, Ly6e, Ly75, Lypla1, Lyplal1, Lyset, Lyst, Lzts2, M6pr, Macf1, Macir,
Macrod1, Macroh2a1, Mad2l1, Maea, Maf, Maf1, Maff, Mafg, Maged1, Magoh, Magt1, Mak16, Malt1, Maml1, Maml2, Man1a, Man1a2, Man2a1, Man2c1, Manea, Maob, Map1a, Map1b, Map1lc3a, Map2k1,
Map2k3, Map2k4, Map2k7, Map3k1, Map3k11, Map3k12, Map3k13, Map3k14, Map3k2, Map3k20, Map3k3, Map3k4, Map3k5, Map3k8, Map4, Map4k3, Map4k4, Map4k5, Map7, Map7d1, Map9, Mapk1, Mapk1ip1l, Mapk3, Mapk6,
Mapk8, Mapk8ip3, Mapk9, Mapkapk3, Mapkapk5, Mapkbp1, Mapre2, Mapre3, Marchf2, Marchf5, Marchf6, Marchf7, Marcks, Marcksl1, Marf1, Mark2, Mark3, Mars1, Mars2, Marveld2, Maskbp3, Mast3, Mast4, Mastl, Mat2a,
Mat2b, Matr3, Mau2, Mb21d2, Mbd1, Mbd2, Mbd4, Mbd5, Mbd6, Mbip, Mblac2, Mbnl1, Mbnl2, Mbnl3, Mboat1, Mboat7, Mbtd1, Mbtps1, Mbtps2, Mccc1, Mcee, Mcf2l, Mcfd2, Mcl1, Mcm10,
Mcm2, Mcm3, Mcm4, Mcm7, Mcm9, Mcoln1, Mcph1, Mcrip1, Mctp2, Mcub, Mdc1, Mdfic, Mdh1, Mdh2, Mdm2, Mdm4, Mdn1, Me1, Me2, Me3, Meak7, Mecp2, Med1, Med12, Med12l,
Med13, Med13l, Med14, Med16, Med17, Med18, Med19, Med20, Med21, Med23, Med25, Med26, Med27, Med28, Med30, Med6, Mef2a, Mef2c, Mef2d, Meis2, Melk, Mepce, Mesd, Metap1, Metap2,
Metrnl, Mettl14, Mettl15, Mettl18, Mettl21a, Mettl5, Mettl8, Mex3c, Mex3d, Mfap3, Mfge8, Mfhas1, Mfn1, Mfn2, Mfsd1, Mfsd12, Mfsd6, Mga, Mgarp, Mgat2, Mgat4a, Mgat4b, Mgll, Mgp, Mgrn1,
Mia3, Mib1, Mical1, Mical2, Mical3, Micos13, Micu1, Micu2, Micu3, Mid1ip1, Mideas, Midn, Mief2, Mien1, Mier1, Mier2, Mier3, Miga1, Mims1, Mindy1, Mindy2, Mindy3, Mink1, Minpp1, Mipep,
Mis12, Miso1, Mitf, Mki67, Mkln1, Mknk2, Mkrn1, Mkrn2, Mks1, Mlf1, Mlh1, Mlh3, Mlkl, Mllt10, Mllt11, Mllt3, Mllt6, Mlxip, Mlycd, Mmaa, Mmachc, Mmadhc, Mmd, Mme, Mmgt1,
Mmp15, Mmp24os1, Mms19, Mms22l, Mmut, Mns1, Moap1, Mob1a, Mob1b, Mob2, Mob3a, Mob4, Mocs3, Mogs, Mon1b, Mon2, Morc2a, Morf4l2, Mosmo, Mospd2, Mov10, Mpc2, Mphosph8, Mphosph9, Mpnd,
Mpp1, Mpst, Mpv17, Mpzl2, Mre11a, Mrm3, Mroh1, Mrpl1, Mrpl13, Mrpl14, Mrpl15, Mrpl16, Mrpl18, Mrpl19, Mrpl22, Mrpl3, Mrpl30, Mrpl32, Mrpl33, Mrpl35, Mrpl38, Mrpl39, Mrpl46, Mrpl50, Mrpl51,
Mrpl52, Mrps10, Mrps17, Mrps18b, Mrps22, Mrps24, Mrps25, Mrps27, Mrps28, Mrps30, Mrps34, Mrps35, Mrps5, Mrps6, Mrps7, Mrps9, Mrrf, Mrs2, Mrtfa, Mrtfb, Ms4a4c, Ms4a6b, Ms4a6d, Ms4a7, Msantd2,
Msantd4, Msh2, Msh3, Msh6, Msi2, Msl1, Msl2, Msl3, Msl3l2, Msn, Msr1, Msrb1, Msrb2, mt-Co1, mt-Nd1, mt-Nd2, mt-Nd4, mt-Nd5, mt-Nd6, Mt1, Mta1, Mta2, Mtap, Mtbp, Mtch1,
Mtch2, Mtcl2, Mtdh, Mterf3, Mtf1, Mtf2, Mtfr1, Mtfr1l, Mtg1, Mthfd1l, Mthfd2, Mthfr, Mtif2, Mtln, Mtm1, Mtmr1, Mtmr10, Mtmr14, Mtmr2, Mtmr3, Mtmr4, Mtmr6, Mtmr7, Mtmr9, Mtnap1,
Mto1, Mtor, Mtpap, Mtpn, Mtr, Mtrex, Mtrr, Mtus1, Mtx2, Muc3a, Mxd1, Mxi1, Myadm, Myb, Mybpc3, Mycbp, Mycbp2, Mycn, Myd88, Myh10, Myh11, Myh14, Myh6, Myh7, Myh8,
Myh9, Myl12a, Myl3, Myl4, Mylk, Mylk3, Mynn, Myo10, Myo18a, Myo18b, Myo1c, Myo1e, Myo1g, Myo5a, Myo9a, Myo9b, Myocd, Myom1, Myom2, Myorg, Myot, Myoz2, Mysm1, Mzt1, N4bp1,
N4bp2, N4bp2l2, Naa15, Naa16, Naa20, Naa25, Naa30, Naa35, Naa40, Naa50, Naa60, Naalad2, Nab1, Nabp1, Naca, Nacc1, Nacc2, Nadk, Nadk2, Nae1, Nagk, Naip2, Naip6, Nampt, Nanos1,
Nans, Nap1l1, Nap1l4, Napa, Narf, Nars2, Nasp, Nat10, Natd1, Nav1, Nav2, Naxd, Naxe, Nbas, Nbeal1, Nbeal2, Nbr1, Ncapd2, Ncapd3, Ncapg, Ncapg2, Ncaph, Ncaph2, Ncbp1, Ncbp2as2
